Organism: Rattus norvegicus
Source: Rat Genome Database disease ontology annotations
Evidence codes: ISO sequence orthology

Genes annotated directly (4):
- Ace (angiotensin I converting enzyme): ISO PMID:21290180
- Itgb3 (integrin subunit beta 3): ISO PMID:18685811
- Mthfr (methylenetetrahydrofolate reductase): susceptibility, ISO PMID:18685811
- Serpine1 (serpin family E member 1): susceptibility, ISO PMID:18685811

Disease: Banti's Syndrome
Identifier: DOID:9003758
Synonyms: Banti's disease; Idiopathic congestive splenomegaly; Idiopathic portal hypertension
Parent terms: is a portal hypertension; is a pancytopenia; is a syndrome; is a liver cirrhosis; is a Splenomegaly
